HAP1 (Homo sapiens): relations recorded in curated interaction databases

HAP1 interacts with ABAT (BIND) [PMID 15383276]; ADPRH (BIND) [PMID 15383276]; ADSS2 (BIND) [PMID 15383276]; AEN (IntAct/BioGRID) [PMID 32296183]; AGXT (BIND) [PMID 15383276]; AHI1 (IntAct) [PMID 23532844]; ALAS2 (BIND) [PMID 15383276]; ALPL (BIND) [PMID 15383276]; ANTKMT (IntAct/BioGRID/HPRD) [PMID 16169070]; APLP1 (BioGRID) [PMID 15383276]; ATP5MF (IntAct/BioGRID/HPRD) [PMID 16169070]; ATXN3 (IntAct/BioGRID) [PMID 21386698, 30994454]; BARD1 (BIND/BioGRID/HPRD) [PMID 15383276]; BDNF (BioGRID) [PMID 21357693]; BRD7 (BioGRID/HPRD) [PMID 15383276]; C1orf216 (IntAct/BioGRID) [PMID 32296183]; C2CD6 (IntAct/BioGRID) [PMID 32296183]; C7orf25 (IntAct/BioGRID) [PMID 21900206]; C8orf33 (IntAct/BioGRID/HPRD) [PMID 16169070, 21900206]; CBX8 (IntAct/BioGRID/HPRD) [PMID 16169070]; CC2D1A (BioGRID) [PMID 33961781]; CCDC13 (IntAct/BioGRID) [PMID 32296183]; CDC73 (IntAct/BioGRID) [PMID 21900206]; CDK18 (IntAct/BioGRID) [PMID 32296183]; CDK5RAP2 (IntAct/BioGRID/HPRD) [PMID 16169070].
HAP1 interacts with CFAP184 (BioGRID) [PMID 33961781]; CFAP263 (IntAct/BioGRID/HPRD) [PMID 16169070]; COL9A2 (IntAct/BioGRID/HPRD) [PMID 16169070]; CRIP1 (IntAct/BioGRID/HPRD) [PMID 16169070]; DCTN1 (BioGRID/HPRD) [PMID 9361024, 9454836]; DDX49 (IntAct/BioGRID) [PMID 16169070]; DEFB1 (HPRD) [PMID 15383276]; EIF3E (IntAct/BioGRID/HPRD) [PMID 16169070]; FAM50B (IntAct/BioGRID) [PMID 32296183]; FEZ1 (BioGRID) [PMID 15383276]; GABARAPL2 (IntAct/BioGRID) [PMID 32296183]; GADD45G (BioGRID/HPRD) [PMID 15383276]; GIT1 (BioGRID/HPRD) [PMID 15383276]; GPRASP2 (BioGRID) [PMID 15383276]; HDAC4 (IntAct/BioGRID) [PMID 32296183]; HGS (IntAct/BioGRID/HPRD) [PMID 12021262, 32296183]; HMOX2 (IntAct/BioGRID/HPRD) [PMID 16169070, 21900206]; HOOK3 (BioGRID) [PMID 33961781]; HOXB5 (IntAct/BioGRID) [PMID 32296183]; HSPA1A (BioGRID) [PMID 10629618]; HSPA1B (BioGRID) [PMID 10629618]; HSPA4 (BioGRID) [PMID 11133992]; HSPA7 (BioGRID) [PMID 10629618]; HTT (BIND/IntAct/BioGRID/HPRD) [PMID 7477378, 9454836, 9668110, 15383276, 15654337, 18192679 and 1 more]; IMMT (BioGRID/HPRD) [PMID 15383276].
HAP1 interacts with IMPACT (BioGRID) [PMID 33961781]; ING5 (BioGRID/HPRD) [PMID 15383276]; KALRN (IntAct) [PMID 18192679]; KAT5 (BioGRID/HPRD) [PMID 15383276]; KAT7 (BioGRID) [PMID 15383276]; KATNBL1 (IntAct/BioGRID/HPRD) [PMID 16169070]; KBTBD7 (BioGRID) [PMID 15383276]; KPNA2 (BioGRID/HPRD) [PMID 15383276]; LRIF1 (BIND/BioGRID) [PMID 15383276]; LUC7L2 (BioGRID) [PMID 15383276]; MKLN1 (BioGRID) [PMID 33961781]; MPP3 (IntAct/BioGRID/HPRD) [PMID 16169070]; MRPS9 (IntAct/BioGRID/HPRD) [PMID 16169070]; MSGN1 (IntAct/BioGRID) [PMID 32296183]; NAP1L5 (IntAct/BioGRID/HPRD) [PMID 16169070]; NBR1 (BioGRID) [PMID 33961781]; NDUFB9 (IntAct/BioGRID/HPRD) [PMID 16169070]; NEUROD1 (BioGRID/HPRD) [PMID 12881483]; NIPSNAP3A (IntAct/BioGRID/HPRD) [PMID 16169070]; NOD2 (BioGRID) [PMID 27812135]; NOP53 (IntAct/BioGRID/HPRD) [PMID 16169070]; NOSIP (BioGRID) [PMID 33961781]; OGA (IntAct) [PMID 16169070]; PABPC4 (HPRD) [PMID 15383276]; PCM1 (BioGRID/HPRD) [PMID 9361024].
HAP1 interacts with PDCD7 (IntAct/BioGRID/HPRD) [PMID 16169070]; PFDN1 (IntAct/BioGRID/HPRD) [PMID 16169070]; PKN1 (IntAct/BioGRID) [PMID 32296183]; PNKP (BioGRID) [PMID 30994454]; POLR2A (BioGRID) [PMID 30994454]; PPID (IntAct/BioGRID/HPRD) [PMID 16169070]; PPOX (IntAct/BioGRID/HPRD) [PMID 16169070]; PPP1R12A (BioGRID) [PMID 33961781]; PPP1R18 (IntAct/BioGRID) [PMID 32296183]; PRPF31 (IntAct/BioGRID) [PMID 32296183]; PSMD11 (IntAct/BioGRID/HPRD) [PMID 16169070]; RER1 (IntAct/BioGRID/HPRD) [PMID 16169070]; RET (BioGRID) [PMID 9361024]; RHPN1 (IntAct/BioGRID) [PMID 32296183]; RPS10 (IntAct/BioGRID/HPRD) [PMID 16169070, 21900206]; RPS25 (IntAct/BioGRID/HPRD) [PMID 16169070]; SCNM1 (IntAct/BioGRID) [PMID 32296183]; SH2B2 (HPRD) [PMID 15383276]; SLC22A7 (HPRD) [PMID 16169070]; SNAPIN (IntAct/BioGRID/HPRD) [PMID 16169070]; SORT1 (BioGRID) [PMID 21357693]; SRSF4 (IntAct/BioGRID/HPRD) [PMID 16169070]; STX5 (IntAct/BioGRID/HPRD) [PMID 16169070]; TAF1D (IntAct/BioGRID/HPRD) [PMID 16169070, 21900206]; TBP (IntAct/BioGRID/HPRD) [PMID 16713569].
HAP1 interacts with THAP12 (BioGRID) [PMID 33961781]; TIMM17A (IntAct/HPRD) [PMID 16169070]; TNNT1 (IntAct/BioGRID) [PMID 21900206]; TNNT3 (IntAct/BioGRID/HPRD) [PMID 16169070]; TOMM20 (IntAct/BioGRID/HPRD) [PMID 16169070]; TP53BP2 (BioGRID) [PMID 33961781]; TSPYL1 (BioGRID/HPRD) [PMID 16169070]; TXLNA (BioGRID) [PMID 33961781]; TXLNG (BioGRID) [PMID 33961781]; UTP3 (IntAct/BioGRID/HPRD) [PMID 16169070]; VIM (BioGRID/HPRD) [PMID 15383276]; ZFP1 (IntAct/BioGRID) [PMID 32296183]; ZMAT2 (IntAct/BioGRID) [PMID 32296183]; ZNF124 (IntAct/BioGRID) [PMID 32296183]; ZNF20 (IntAct/BioGRID/HPRD) [PMID 16169070]; ZNF24 (IntAct/BioGRID/HPRD) [PMID 16169070]; ZNF33B (BIND/IntAct/BioGRID/HPRD) [PMID 15383276, 16169070]; ZNF490 (IntAct/BioGRID) [PMID 32296183]; ZNF572 (IntAct/BioGRID) [PMID 32296183]; ZNF575 (IntAct/BioGRID) [PMID 32296183]; ZNF648 (IntAct/BioGRID) [PMID 32296183]; ZNF691 (IntAct/BioGRID/HPRD) [PMID 16169070]; ZNF835 (IntAct/BioGRID) [PMID 32296183].
HAP1 is in a complex with AHI1 (CORUM) [PMID 23532844].